Organism: Homo sapiens
Source: Enrichr library DepMap CRISPR GeneDependency CellLines 2023
Set type: genes whose CRISPR knockout reduces the fitness of a cancer cell line
Resource: https://depmap.org/

Genes (286):
AGAP9, AHCYL1, ANAPC13, APC, APH1A, ARHGAP11A, ARMH1, ASH2L, ASPM, ATP5MC2, ATP5MG, ATP5PO, AURKAIP1, BAP1, BARD1, BCAR1, BLM, BLTP2, BMPR1A, BRAT1, BRD2, BRD9, C18ORF21, C1D, C9orf78,
CACYBP, CAND1, CCDC12, CCDC43, CCDC51, CCNC, CD276, CDC25B, CDK5RAP3, CENPP, CEP152, CEP55, CEP85, CHTF18, CHTF8, CIT, CNOT2, COA5, COG4, COPS7A, CPAP, CROCC, CRYGD, CSDE1, CSH2,
CTDNEP1, CUL2, CXXC1, CYFIP1, DCTN1, DDA1, DICER1, DLG5, DRAP1, DROSHA, DUXA, E2F1, E2F3, EAF1, EEFSEC, EFR3A, EIF3L, EIF5B, ELAVL1, ELF2, EMC4, EPC2, EPOP, ERCC6L, ESCO2,
EXOC4, EXT1, EXT2, EXTL3, FAM50A, FERMT2, FIS1, FOXM1, FOXO3, FRS2, GDF1, GEN1, GJA3, GOLGA6D, GOLGA8N, GOLGA8R, GPX8, GZMH, H2AC7, H3C11, HACL2, HCFC1R1, HDHD5, HEXIM1, HIGD2A,
HK2, HNRNPR, HS2ST1, IDH3A, IER3IP1, IGSF3, ILK, INHBE, INTS13, INTS15, IPPK, ISCA1, ITGAV, ITGB3, JUN, KCTD10, KIF14, KMT2D, KPNA6, KRABD5, KRAS, LAMTOR4, LASP1, LEMD2, LENG8,
LLPH, LMNA, LSM12, LSM14A, MAEA, MAPKAP1, MED19, MED24, MEIOC, MKRN1, MOG, MRPL22, MRPL24, MRPS15, MRPS25, MRPS27, MRPS33, MT1A, MYBL1, NAA30, NAA35, NAMPT, NCOA6, NDE1, NDUFA13,
NDUFS1, NFATC2IP, NFKBIE, NFRKB, NFYA, NRDC, NSMCE1, NSMCE2, NUP35, NUP58, NUTM2A, OR10A4, OR4C46, OR5T2, OR8I2, OST4, PAX8, PBX2, PDCD5, PDCL, PDCL3, PDZD4, PGP, PHF20, PIK3CA,
PKN2, POLE3, POLE4, POLR1G, POLR3D, POTEH, PRAMEF18, PRCC, PRDM10, PRKAR1A, PRPF39, PRRC2A, PSMG1, PSTK, PTBP1, PTGES3, PTMS, RABL2A, RAD54L2, RANBP1, RBM10, RELA, REM1, REV3L, RFC1,
RFWD3, RHOA, RICTOR, RNF25, RNF40, RPRD2, RRAGC, RSPH9, RTTN, SCAF11, SCG5, SCYL1, SDHAF1, SEC23A, SEC24A, SEPHS2, SEPSECS, SETD5, SHLD2, SHOC2, SLC25A28, SLC2A1, SLC35B2, SLC39A10, SLC4A7,
SLC7A5, SMARCA4, SMARCD1, SNRNP48, SNRPN, SPAG5, SPATA31A7, SPNS1, SSBP3, SSX5, STARD7, TAF1D, TAS2R46, TBL1XR1, TEFM, TLN1, TMEM167A, TMEM82, TNS3, TOR2A, TOX4, TPRKB, TRIT1, TRMT6, TSEN34,
TSPYL5, TUBD1, TUFM, TWF1, UBA5, UBE2V1, UBE3A, UBIAD1, UCHL5, UFC1, UFL1, UFM1, UQCRQ, USP1, USP18, USP34, VCL, VCPIP1, VEZT, VPS53, VTI1B, WAC, WDR48, WDR73, XAGE3,
XYLT2, YAP1, YEATS2, YIPF5, YPEL1, ZDHHC11, ZER1, ZFX, ZNF593, ZNF730, ZNFX1

Gene set: BOKU
